# Microcephalic primordial dwarfism, Dauber type

Organism: Homo sapiens
Source: Orphanet rare diseases and associated genes

Microcephalic primordial dwarfism, Dauber type is a rare, genetic developmental defect during embryogenesis characterized by severe pre- and postnatal growth retardation, severe microcephaly, severe developmental delay and intelletual disability, severe adult short stature and facial dysmorphism (incl. hypotelorism, small ears, prominent nose). Other reported features include skeletal anomalies (Madelung deformity, clinodactyly, mild lumbar scoliosis, bilateral hip dysplasia) and seizures. Absence of thelarche and menarche is also associated.

Associated genes (1):
- NIN (ninein): disease-causing germline mutation(s), PMID:22933543

Identifier: ORPHA:319675
Parent terms: is a Microcephalic primordial dwarfism
